Organism: Homo sapiens
Source: miEAA, miRTarBase mature

microRNAs (33):
hsa-miR-4423-5p hsa-miR-519b-5p hsa-miR-1289 hsa-miR-518e-5p hsa-miR-3135b hsa-miR-518f-5p hsa-miR-7107-3p hsa-miR-518d-5p hsa-miR-3167 hsa-miR-4294 hsa-miR-3146 hsa-miR-519a-5p hsa-miR-18b-3p hsa-miR-744-3p hsa-miR-6514-5p hsa-miR-3198 hsa-miR-3157-3p hsa-miR-1287-5p hsa-miR-4534 hsa-miR-523-5p hsa-miR-876-5p hsa-miR-520c-5p hsa-miR-526a-5p hsa-miR-367-5p hsa-miR-1267
hsa-miR-519c-5p hsa-miR-6501-5p hsa-miR-10a-5p hsa-miR-4777-5p hsa-miR-522-5p hsa-miR-8082 hsa-miR-6753-3p hsa-miR-4309

microRNA set: ATP5F1
